microRNA set: positive regulation of endothelial cell differentiation (GO:0045603)
Species: Homo sapiens
Database: miEAA, GO Annotations indirect mature

microRNAs (182):
hsa-miR-6165, hsa-miR-4273, hsa-miR-300, hsa-miR-519c-3p, hsa-miR-203a-3p, hsa-miR-127-5p, hsa-miR-3158-5p, hsa-miR-1304-3p, hsa-miR-548f-3p, hsa-miR-548ar-3p, hsa-miR-130b-3p, hsa-miR-550b-2-5p, hsa-miR-26b-5p, hsa-miR-4427, hsa-miR-17-5p, hsa-miR-375-3p, hsa-miR-627-3p, hsa-miR-484, hsa-miR-6078, hsa-miR-2277-3p, hsa-let-7a-3p, hsa-miR-424-5p, hsa-miR-6718-5p, hsa-miR-548bb-3p, hsa-miR-4524b-5p,
hsa-miR-4639-3p, hsa-miR-140-5p, hsa-miR-4722-5p, hsa-miR-1184, hsa-miR-6512-5p, hsa-miR-6068, hsa-miR-548aq-3p, hsa-miR-603, hsa-miR-1264, hsa-miR-498-5p, hsa-let-7g-3p, hsa-miR-510-3p, hsa-miR-6720-3p, hsa-miR-301a-5p, hsa-miR-4680-3p, hsa-miR-520d-3p, hsa-miR-548n, hsa-miR-4795-3p, hsa-miR-6870-3p, hsa-miR-203b-5p, hsa-miR-5683, hsa-miR-331-3p, hsa-miR-19a-3p, hsa-miR-544a, hsa-miR-4786-3p,
hsa-miR-6844, hsa-miR-218-5p, hsa-miR-124-3p, hsa-miR-302a-3p, hsa-miR-548z, hsa-miR-6807-3p, hsa-miR-520c-3p, hsa-miR-193b-3p, hsa-miR-519d-3p, hsa-miR-17-3p, hsa-miR-454-3p, hsa-miR-2054, hsa-miR-19b-3p, hsa-miR-6810-3p, hsa-miR-93-5p, hsa-miR-7156-5p, hsa-miR-3917, hsa-miR-15a-5p, hsa-miR-548az-5p, hsa-miR-493-5p, hsa-miR-6838-5p, hsa-miR-503-5p, hsa-miR-2278, hsa-miR-548e-3p, hsa-miR-155-5p,
hsa-miR-3942-5p, hsa-miR-372-3p, hsa-miR-519b-3p, hsa-miR-3919, hsa-miR-548a-3p, hsa-miR-676-3p, hsa-miR-3666, hsa-miR-5009-3p, hsa-let-7b-3p, hsa-miR-548am-3p, hsa-miR-374b-3p, hsa-miR-5187-3p, hsa-miR-301b-3p, hsa-miR-3606-3p, hsa-miR-1205, hsa-miR-195-5p, hsa-miR-20a-5p, hsa-miR-6884-5p, hsa-miR-548ae-3p, hsa-miR-19a-5p, hsa-let-7f-1-3p, hsa-miR-4703-5p, hsa-miR-1185-2-3p, hsa-miR-520e-3p, hsa-miR-217-5p,
hsa-miR-4282, hsa-miR-3976, hsa-miR-6513-3p, hsa-miR-302d-3p, hsa-miR-513c-3p, hsa-miR-4524a-5p, hsa-miR-302e, hsa-miR-103a-3p, hsa-miR-4704-5p, hsa-miR-4677-5p, hsa-miR-526b-3p, hsa-miR-548az-3p, hsa-miR-4295, hsa-miR-509-5p, hsa-miR-106a-5p, hsa-miR-6826-3p, hsa-miR-15b-5p, hsa-miR-301a-3p, hsa-miR-4727-3p, hsa-miR-633, hsa-miR-548h-3p, hsa-miR-373-3p, hsa-miR-548g-3p, hsa-miR-513b-3p, hsa-miR-22-3p,
hsa-miR-548j-3p, hsa-let-7f-2-3p, hsa-miR-497-5p, hsa-miR-5195-3p, hsa-miR-145-5p, hsa-miR-520a-3p, hsa-miR-509-3-5p, hsa-miR-3678-3p, hsa-miR-4789-5p, hsa-miR-4778-5p, hsa-miR-4436b-5p, hsa-miR-2467-3p, hsa-let-7a-2-3p, hsa-miR-106b-5p, hsa-miR-520b-3p, hsa-miR-5580-3p, hsa-miR-130a-3p, hsa-miR-548ah-3p, hsa-miR-578, hsa-miR-6739-3p, hsa-miR-581, hsa-miR-519a-3p, hsa-miR-548d-3p, hsa-miR-20b-5p, hsa-miR-16-5p,
hsa-miR-381-3p, hsa-miR-4671-3p, hsa-miR-3613-5p, hsa-miR-6801-3p, hsa-miR-1284, hsa-miR-1227-3p, hsa-miR-646, hsa-miR-4460, hsa-miR-5004-3p, hsa-miR-302c-3p, hsa-miR-548t-5p, hsa-miR-7843-3p, hsa-miR-126-5p, hsa-miR-4418, hsa-miR-98-3p, hsa-miR-4666a-3p, hsa-miR-4695-5p, hsa-miR-7849-3p, hsa-miR-3180-5p, hsa-miR-1185-1-3p, hsa-miR-2681-5p, hsa-miR-4635, hsa-miR-548aj-3p, hsa-miR-485-5p, hsa-miR-513a-3p,
hsa-miR-4699-3p, hsa-miR-548x-3p, hsa-miR-548ac, hsa-miR-382-5p, hsa-miR-302b-3p, hsa-let-7c-3p, hsa-miR-643
